COPII-coated ER to Golgi transport vesicle
Homo sapiens, Gene Ontology annotations

A vesicle with a coat formed of the COPII coat complex proteins. The COPII coat complex is formed by the Sec23p/Sec24p and the Sec13p/Sec31p heterodimers. COPII-associated vesicles transport proteins from the rough endoplasmic reticulum to the Golgi apparatus (anterograde transport).

Identifier: GO:0030134
Synonyms: COPII-associated ER to Golgi transport vesicle; COPII-associated vesicle; COPII-coated vesicle
Parent terms: is a coated vesicle
Child terms with annotated genes: ER to Golgi transport vesicle membrane (63)
Aspect: cellular component
Evidence codes: IBA biological aspect of ancestor; IDA direct assay; IEA electronic annotation; IMP mutant phenotype; ISS sequence or structural similarity; NAS non-traceable author statement; TAS traceable author statement

Genes annotated directly (11):
- ECPAS (Ecm29 proteasome adaptor and scaffold): located in, IDA PMID:15496406
- F5 (coagulation factor V): located in, TAS; IEA
- F8 (coagulation factor VIII): located in, TAS; IEA
- GOLGA2 (golgin A2): located in, IMP PMID:18167358
- KLHL12 (kelch like family member 12): is active in, IBA | located in, IDA PMID:22358839; IEA
- LMAN1 (lectin, mannose binding 1): is active in, IBA | located in, IEA
- LMAN2L (lectin, mannose binding 2 like): is active in, IBA | located in, NAS PMID:12878160
- SEC23IP (SEC23 interacting protein): is active in, IBA | located in, TAS
- SEC31A (SEC31 homolog A, COPII component): located in, IDA PMID:22358839; IDA PMID:22802641; IEA
- STX17 (syntaxin 17): located in, ISS; IEA
- SURF4 (surfeit 4): is active in, IDA PMID:33186557

Genes annotated directly: is active in, IBA (19):
CNIH4, DDHD2, ERGIC1, ERGIC2, ERGIC3, LMAN1L, LMAN2, TEX261, TMED1, TMED10, TMED2, TMED3, TMED4, TMED5, TMED6, TMED7, TMED9, YIF1A, YIF1B

Genes annotated directly: located in, TAS (4):
- COL7A1 (collagen type VII alpha 1 chain)
- CTSC (cathepsin C)
- CTSZ (cathepsin Z)
- SERPINA1 (serpin family A member 1)

Genes annotated directly: located in, IEA (5):
YIPF6, PCSK9, VANGL2, SEC23A, YIPF5

Further genes annotated to more specific terms (54):
- AREG (amphiregulin)
- B2M (beta-2-microglobulin)
- CD59 (CD59 molecule (CD59 blood group))
- CD74 (CD74 molecule)
- CIDEB (cell death inducing DFFA like effector b)
- CNIH1 (cornichon family member 1)
- CNIH2 (cornichon family AMPA receptor auxiliary protein 2)
- CNIH3 (cornichon family AMPA receptor auxiliary protein 3)
- FOLR1 (folate receptor alpha)
- GOSR2 (golgi SNAP receptor complex member 2)
- GRIA1 (glutamate ionotropic receptor AMPA type subunit 1)
- HLA-A (major histocompatibility complex, class I, A)
- HLA-B (major histocompatibility complex, class I, B)
- HLA-C (major histocompatibility complex, class I, C)
- HLA-DPA1 (major histocompatibility complex, class II, DP alpha 1)
- HLA-DPB1 (major histocompatibility complex, class II, DP beta 1)
- HLA-DQA1 (major histocompatibility complex, class II, DQ alpha 1)
- HLA-DQA2 (major histocompatibility complex, class II, DQ alpha 2)
- HLA-DQB1 (major histocompatibility complex, class II, DQ beta 1)
- HLA-DQB2 (major histocompatibility complex, class II, DQ beta 2)
- HLA-DRA (major histocompatibility complex, class II, DR alpha)
- HLA-DRB1 (major histocompatibility complex, class II, DR beta 1)
- HLA-DRB3 (major histocompatibility complex, class II, DR beta 3)
- HLA-DRB4 (major histocompatibility complex, class II, DR beta 4)
- HLA-DRB5 (major histocompatibility complex, class II, DR beta 5)
- HLA-E (major histocompatibility complex, class I, E)
- HLA-F (major histocompatibility complex, class I, F)
- HLA-G (major histocompatibility complex, class I, G)
- HLA-H (major histocompatibility complex, class I, H (pseudogene))
- MCFD2 (multiple coagulation factor deficiency 2, ER cargo receptor complex subunit)
- PDCD6 (programmed cell death 6)
- PEF1 (penta-EF-hand domain containing 1)
- SAR1A (secretion associated Ras related GTPase 1A)
- SAR1B (secretion associated Ras related GTPase 1B)
- SCAP (SREBF chaperone)
- SEC13 (SEC13 homolog, nuclear pore and COPII component)
- SEC16A (SEC16 homolog A, endoplasmic reticulum export factor)
- SEC16B (SEC16 homolog B, endoplasmic reticulum export factor)
- SEC22B (SEC22 homolog B, vesicle trafficking protein)
- SEC23B (SEC23 homolog B, COPII component)
- SEC24A (SEC24 homolog A, COPII component)
- SEC24B (SEC24 homolog B, COPII component)
- SEC24C (SEC24 homolog C, COPII component)
- SEC24D (SEC24 homolog D, COPII component)
- SEC31B (SEC31 homolog B, COPII component)
- SLC30A5 (solute carrier family 30 member 5)
- SREBF1 (sterol regulatory element binding transcription factor 1)
- SREBF2 (sterol regulatory element binding transcription factor 2)
- STX5 (syntaxin 5)
- TGFA (transforming growth factor alpha)
- USO1 (USO1 vesicle transport factor)
- VMA21 (vacuolar ATPase assembly factor VMA21)
- VTI1A (vesicle transport through interaction with t-SNAREs 1A)
- VTI1B (vesicle transport through interaction with t-SNAREs 1B)
